indole-containing compound metabolic process
Homo sapiens, Harmonizome dataset GO Biological Process Annotations 2015

The chemical reactions and pathways involving compounds that contain an indole (2,3-benzopyrrole) skeleton. (Gene Ontology, GO_0042430)

Link: http://amigo.geneontology.org/amigo/term/GO:0042430
Set type: biological process

Genes (26):
- ACMSD (aminocarboxymuconate semialdehyde decarboxylase)
- SLC34A1 (solute carrier family 34 member 1)
- ASMT (acetylserotonin O-methyltransferase)
- AFMID (arylformamidase)
- TPH1 (tryptophan hydroxylase 1)
- TDO2 (tryptophan 2,3-dioxygenase)
- DDC (dopa decarboxylase)
- KMO (kynurenine 3-monooxygenase)
- BTBD9 (BTB domain containing 9)
- ATP7A (ATPase copper transporting alpha)
- GRIN2A (glutamate ionotropic receptor NMDA type subunit 2A)
- TPH2 (tryptophan hydroxylase 2)
- GCDH (glutaryl-CoA dehydrogenase)
- RNF180 (ring finger protein 180)
- KYAT3 (kynurenine aminotransferase 3)
- SPR (sepiapterin reductase)
- PDE1B (phosphodiesterase 1B)
- KYNU (kynureninase)
- AANAT (aralkylamine N-acetyltransferase)
- ATP2B2 (ATPase plasma membrane Ca2+ transporting 2)
- KYAT1 (kynurenine aminotransferase 1)
- HAAO (3-hydroxyanthranilate 3,4-dioxygenase)
- AADAT (aminoadipate aminotransferase)
- IDO1 (indoleamine 2,3-dioxygenase 1)
- IDO2 (indoleamine 2,3-dioxygenase 2)
- HTR1A (5-hydroxytryptamine receptor 1A)
